Organism: Homo sapiens
Source: DoRothEA, low-confidence levels D and E
Confidence scale: A (highest, curated) to E (lowest, predicted from motifs or co-expression)

Confidence E, positive mode of regulation (259):
ABCG8, ACTL6B, ACY3, ADAM2, ADAM30, ADGRG7, AGXT2, AIFM3, ALPI, AMER3, AMY1B, ANKRD30A, ANKRD34B, APCS, ARL14, ARX, ASCL1, ATOH1, BANF2, BARHL2, BHLHA15, BNIP5, BPIFA1, BRINP1, C1orf94,
C2orf80, C3orf22, CACNG2, CACNG3, CAPZA3, CASR, CBLN2, CCDC187, CETN1, CFHR5, CHDH, CHGA, CLC, CLEC2A, CLPSL1, CNIH2, COL6A5, CPLX2, CPN1, CRH, CSN1S1, CSN3, CST9L, CTXN3, CYLC1,
CYLC2, CYP11B2, CYP24A1, DAO, DDI1, DEFA4, DEFB123, DGKK, DHRS7C, DLL3, DMRT1, DMRTC2, EDN3, ELAPOR1, ETNPPL, FAM216B, FAM25A, FETUB, FEZF2, FOXA2, FOXA3, FSHB, GABRA3, GABRA6, GABRG2,
GAD2, GARIN5B, GC, GCG, GGTLC1, GH2, GKN2, GNG13, GPR6, GSTA3, GUCA2B, HAO1, HCRT, HEPACAM2, HOXA7, HS3ST4, HS3ST6, HTR2C, HTR5A, IL37, INSM1, IQCF3, ISX, KCNH6, KCNQ1,
KCTD8, KIF1A, KIRREL2, KRT32, KRT38, KRT82, KRT83, KRTAP1-1, KRTAP3-3, KRTAP4-12, KRTAP4-6, KRTAP4-7, KRTAP4-8, KRTAP4-9, KRTAP8-1, KRTAP9-3, KRTAP9-4, LCE1D, LCE1F, LCE2A, LCE3D, LCE6A, LHFPL3, LHX1, LHX3,
LIPM, LRFN2, LRRC10, LRRC26, LRRC31, LRRTM3, LRTM2, MARCHF11, MARCHF4, MBL2, MMD2, MNX1, MOBP, MROH2A, MS4A3, MSMB, MT4, MYOD1, MYT1, NEUROD1, NEUROD6, NGB, NHLH2, NOL4, NPPA,
NTSR2, NXPH1, ODAM, OLIG1, OLIG2, OTOP2, OTOP3, OTOS, OTX2, PAX2, PDHA2, PDYN, PF4, PGLYRP4, PLPPR1, PLPPR5, PMCH, PNOC, POU3F4, PPP1R2C, PRKCG, PRODH2, PSG4, PTH, PYY,
RAET1L, RASSF7, RBBP8NL, RNF223, RPL10L, RPTN, SAA2-SAA4, SALL3, SBK2, SEMG1, SEMG2, SERPINA11, SERPINA4, SERPINA7, SERPINB11, SERPINB12, SHD, SIX6, SLC17A4, SLC17A6, SLC22A6, SLC2A2, SLC30A10, SLC32A1, SLC4A10,
SLC5A8, SLC6A17, SLCO1B1, SLCO6A1, SMR3B, SNTG1, SOHLH1, SPACA1, SPACA4, SPACA7, SPATA16, SPATA3, SPATA31D1, SPINK4, SPMIP9, SPRR2B, SPZ1, SST, SSTR3, ST8SIA3, STATH, STXBP5L, SYNGR4, SYT14, TBATA,
TBR1, TEX55, TLX1, TM4SF4, TM4SF5, TMCO5A, TMEM132D, TMEM196, TMEM229A, TMEM235, TMEM270, TMIGD1, TNFRSF13B, TOX3, TPD52L3, TRIM15, UGT1A7, UGT2A3, UGT2B10, UGT2B15, UGT3A1, UGT3A2, UGT8, UMOD, UNC93A,
UNCX, VSTM1, VSTM2A, VSTM2B, VWA5B2, ZIC3, ZIC5, ZNRF4, ZPBP2

Transcription factor: NKX2-2 (NK2 homeobox 2)
